# metal ion transport (GO:0030001)

Organism: Caenorhabditis elegans
Source: WormEnrichr library Coexpression Predicted GO Biological Process 2018
Set type: genes predicted for the term from their co-expression with genes already linked to it

Genes (164):
aat-5 abts-3 ace-2 acy-1 acy-3 aex-3 aldo-1 amt-3 atgp-1 avr-15 bar-1 bug-1 C14H10.3 cab-1 camt-1 catp-7 cca-1 ccb-1 cccp-1 cdk-14 cdka-1 ceh-18 cha-1 cka-2 ckr-2
clip-1 cmk-1 cpna-1 cpna-5 cpz-2 deb-1 dgk-1 dlk-1 dop-1 dop-2 dop-3 dop-5 dyc-1 dyn-1 egl-10 egl-15 egl-19 egl-23 egl-8 eps-8 exc-5 exc-7 F10E7.9 F21D12.3 fbl-1
feh-1 flp-9 frm-3 fut-8 gar-2 gbb-1 gbb-2 gcy-28 glc-3 glr-5 gon-1 gpa-7 gpcp-1 haf-4 hda-4 hif-1 ida-1 jnk-1 jph-1 jun-1 kcc-2 kin-1 kin-2 kin-29 kin-36
lgc-39 lgc-50 lgc-56 lin-14 lin-18 lin-2 madd-4 madf-9 marc-5 mca-2 mca-3 mec-1 mec-18 mef-2 mgl-2 mrp-1 nca-2 ncr-1 ncx-4 nep-2 nhl-1 nkb-3 nlg-1 nlp-14 npr-28
olrn-1 pat-12 pat-2 pde-1 pde-4 pde-6 pdfr-1 pept-3 plc-1 ptl-1 qui-1 R07E3.1 rab-3 rbf-1 rig-6 saeg-1 sbt-1 scd-2 sem-4 slo-1 slo-2 snf-3 snt-4 soc-2 sol-1
syd-1 tag-180 tax-6 tmc-1 tom-1 tpa-1 trak-1 trk-1 twk-17 twk-43 twk-8 tyra-3 unc-10 unc-103 unc-104 unc-13 unc-14 unc-18 unc-2 unc-25 unc-36 unc-41 unc-43 unc-49 unc-53
unc-58 unc-64 unc-68 unc-7 unc-73 unc-77 unc-79 unc-80 unc-82 unc-9 vha-20 vha-5 ZC190.4 zfh-2
